Organism: Homo sapiens
Source: Harmonizome dataset COSMIC Cell Line Gene Mutation Profiles
Set type: cell line
Association: gene-cell line associations by mutation of gene in cell line
Measurement: gene mutation by data aggregation

Genes (290):
EPB41L1, KIAA1217, PHIP, INPPL1, SCN8A, CASP9, ADCY5, TTN, PCDH8, F8, KIAA1671, CASQ2, FLG, ARPP21, SHANK1, DSP, PRMT9, SLC39A7, P2RX6, AFAP1, CTSE, TP53I3, CROCC, FANCG, SCN2A,
DST, RPE65, RGS9, PIEZO1, FREM3, SIPA1L1, ADGRF2P, PPL, ITGA1, NACAD, DEFB118, MARCHF7, MYO18A, DNAH1, MAPK4, UGT2B11, HCLS1, MMP15, PLSCR2, UBE2V1, GRID1, PLCE1, TPTE2, ZNF878, ADGB,
COL21A1, NIPAL2, ZBTB9, TAS2R5, POLR1F, MROH7, AMFR, PIKFYVE, LTBP3, FRY, MAP3K10, ZNF725P, APBB2, ZNF397, PGBD2, GRIN2A, TP53, RPS15, EIF2AK4, HACD3, GGTLC2, TRIP6, NGEF, AHNAK2, CDRT15L2,
HPS5, AKAP12, FMN1, PLCB2, MCM5, HNMT, CDH3, CRMP1, MYOM3, LMX1A, IRGC, GHR, GPR158, ADH1B, ADAM33, SNRK, NELL1, CDKN2A, HIVEP3, ITPKA, PARM1, POM121L12, SLC22A16, DDX28, CLEC10A,
SPATA2, OR51V1, SLC6A5, ZNF772, FOLH1, GPRC5C, CADM3, OR10K1, MTHFD1L, ARID1A, TFEB, ELMO1, PABPC1, C5, CASZ1, MEX3B, CD2AP, CFI, COL5A2, LHFPL2, NSFL1C, TMEM132D, TM4SF5, SSB, AIMP1,
PEDS1-UBE2V1, SIRPA, RNF180, NIF3L1, TLR2, PPP1R9A, LRRC45, TBC1D2, NCAPG, CLASP2, DRG1, MDFIC, ASIC2, EPS8L1, SIRAL2, URGCP, COL9A3, TNNI3K, OR5AK2, BCL2L2, PIAS3, PRKDC, ZNF599, PRPS1L1, LAMA2,
RYR3, LARGE1, FGFBP1, AKR1E2, IRX1, WDFY3, SLC35F4, LRRIQ4, PDCD6, HSD17B11, ASTN1, SRP72, YBX1, QARS, MUC19, NHLRC3, P2RY2, THRAP3, TRRAP, SLC44A5, ZNF813, PCDHB7, DNAH6, NDUFV1, ZBBX,
OR10A3, ZC3HAV1, METTL21C, MEAF6, ENAM, FCRL1, CACNA1B, TRIM9, PLA2G4F, RASEF, SPEN, DZANK1, NOS1, GLI3, TJAP1, MUC1, CDK18, CENPC, ZNF534, ITGA11, DBF4B, CNTNAP5, OR52J3, COL9A1, CARD11,
USP8, ANGPTL5, PGAP1, SLC4A3, ADAMTSL2, MEX3D, RUSC2, DGKB, ZNF106, UNC5A, RIMS2, SEC23B, KHDRBS3, PON3, TACC3, FGF19, MUC2, CDKL5, SLC29A1, KMT5B, SNX19, OR5M9, PCK1, INHBA, SPTBN1,
KRAS, SRGAP3, HBP1, MUC5AC, NUP160, MUC5B, AQR, ABL1, MYH9, UBD, ERBB4, KIF11, B4GALT1, BPIFC, SYNE1, PLPP3, LTB4R, PTPRS, KMT2A, WDR4, KCNH7, RAPGEF2, MAGI3, PTPRN, CTSO,
HTT, F7, MAP2K7, SNCA, MYD88, TBX15, SEMA3G, SAXO2, TEAD3, CD200, MST1, BLTP1, SYT13, PLXNC1, AGPAT4, KIAA0586, RBM27, SIRPB1, MFSD2A, SIK2, TSGA10IP, KLB, FAM181A, SLC34A2, SLC12A3,
ANKMY1, ATXN10, EML4, ZNF510, IQUB, ADGRV1, IL1RAPL2, ADAMTS4, GJD4, PKHD1L1, PLEC, FIG4, PATJ, PRR12, IFNLR1

Gene set: HS766T
Human pancreatic cancer cell line. (BRENDA Tissue and Enzyme Source Ontology, BTO_0003267)
